Organism: Homo sapiens
Source: Enrichr library Rare Diseases AutoRIF Gene Lists
Set type: genes associated with a disease
Resource: https://amp.pharm.mssm.edu/geneshot/

Genes (28):
DGAT2, ALDH3A2, ACADVL, MTOR, FERMT1, GAPDH, LPA, ABHD5, KY, VASP, ITCH, LGALS3, ETFDH, PINK1, ABHD4, ALOXE3, PLIN2, KRT14, PNPLA2, GSTP1, ERCC5, CRP, MADD, FLG, PPOX,
HP, COL7A1, TG

Gene list: Chanarin-Dorfman syndrome
